# peptide metabolic process (GO:0006518)

Organism: Drosophila melanogaster
Source: FlyEnrichr library GO Biological Process GeneRIF Predicted zscore
Set type: genes predicted for the term from their co-expression with genes already linked to it

Genes (41):
Akap200, Akt, aop, Arf1, Cdc42, cpa, cpb, CycY, drk, E2f1, Eb1, ena, Ets97D, ex, gbb, Ge-1, hyx, inc, Iswi, Jra, koi, Lam, Manf, Mo25, Notum,
Pabp2, Pp1-87B, Rab11, SAK, scra, Spc105R, spi, sqd, sqh, Src42A, Ssu72, Strica, Tis11, tsh, Vang, zfh1
